Organism: Mus musculus
Source: miEAA, NPInter mature

microRNAs (4):
mmu-miR-150-3p, mmu-miR-342-3p, mmu-miR-532-3p, mmu-miR-692

microRNA set: Icam1
